Disease: bronchopulmonary dysplasia
Species: Drosophila melanogaster
Database: Alliance of Genome Resources disease annotations
Description: A lung disease that is characterized by underdeveloped lungs in newborns that can be easily irritated or inflamed after birth resulting in damage to the alveoli of the lungs and bronchi. Most newborns who develop BPD are born more than 10 weeks before their due dates, weigh less than 2 pounds at birth, and have breathing problems.
Identifier: DOID:11650
Synonyms: bronchopulmonary dysplasia of newborn; bronchopulmonary dysplasias; Chronic lung disease of prematurity; Neonatal chronic lung disease; neonatal chronic respiratory disease; perinatal bronchopulmonary dysplasia
Parent terms: is a Ventilator-Induced Lung Injury; is a Premature Infant Diseases
Evidence codes: IEA electronic annotation

Associated genes (32):
- cact (cactus): implicated via orthology, IEA based on NFKBIA (Hsa)
- Cat (Catalase): implicated via orthology, IEA based on Cat (Rno)
- CatB (Catalase B): implicated via orthology, IEA based on Cat (Rno)
- CG14866 (uncharacterized protein): marker via orthology, IEA based on CD209 (Hsa)
- Cht10 (Chitinase 10): marker via orthology, IEA based on CHI3L1 (Hsa)
- Cht7 (Chitinase 7): marker via orthology, IEA based on CHI3L1 (Hsa)
- Cht9 (Chitinase 9): marker via orthology, IEA based on CHI3L1 (Hsa)
- Dcp-1 (Death caspase-1): marker via orthology, IEA based on Casp3 (Rno)
- Decay (Death executioner caspase related to Apopain/Yama): marker via orthology, IEA based on Casp3 (Rno)
- Dg (Dystroglycan): implicated via orthology, IEA based on DAG1 (Hsa)
- Drice (Death related ICE-like caspase): marker via orthology, IEA based on Casp3 (Rno)
- GstT1 (Glutathione S transferase T1): implicated via orthology, IEA based on GSTT1 (Hsa)
- GstT2 (Glutathione S transferase T2): implicated via orthology, IEA based on GSTT1 (Hsa)
- GstT3 (Glutathione S transferase T3): implicated via orthology, IEA based on GSTT1 (Hsa)
- GstT4 (Glutathione S transferase T4): implicated via orthology, IEA based on GSTT1 (Hsa)
- Hr96 (Hormone receptor-like in 96): implicated via orthology, IEA based on VDR (Hsa)
- Idgf1 (Imaginal disc growth factor 1): marker via orthology, IEA based on CHI3L1 (Hsa)
- Idgf2 (Imaginal disc growth factor 2): marker via orthology, IEA based on CHI3L1 (Hsa)
- Idgf3 (Imaginal disc growth factor 3): marker via orthology, IEA based on CHI3L1 (Hsa)
- Idgf4 (Imaginal disc growth factor 4): marker via orthology, IEA based on CHI3L1 (Hsa)
- Idgf5 (Imaginal disc growth factor 5): marker via orthology, IEA based on CHI3L1 (Hsa)
- Idgf6 (Imaginal disc growth factor 6): marker via orthology, IEA based on CHI3L1 (Hsa)
- lectin-24A (lectin-24A): implicated via orthology, IEA based on SFTPD (Hsa) | marker via orthology, IEA based on CD209 (Hsa)
- lectin-46Cb (lectin-46Cb): marker via orthology, IEA based on CD209 (Hsa)
- Muc11A (Mucin 11A): marker via orthology, IEA based on MUC1 (Hsa)
- Muc12Ea (Mucin 12Ea): marker via orthology, IEA based on MUC1 (Hsa)
- p53 (p53): marker via orthology, IEA based on Tp53 (Rno)
- Pvr (PDGF- and VEGF-receptor related): implicated via orthology, IEA based on FLT1 (Hsa)
- Sap-r (Saposin-related): implicated via orthology, IEA based on SFTPB (Hsa)
- sima (similar): marker via orthology, IEA based on Epas1 (Rno), Hif1a (Rno)
- Spn28Dc (Serpin 28Dc): marker via orthology, IEA based on SERPINE1 (Hsa)
- tfc (triforce): marker via orthology, IEA based on CD209 (Hsa)
